establishment of planar polarity of embryonic epithelium (GO:0042249)
Homo sapiens, miEAA, GO Annotations indirect mature

microRNAs (2):
- hsa-miR-615-3p
- hsa-miR-92a-3p
